Gene set: MP:0005042 abnormal level of surface class II molecules
Species: Mus musculus
Database: Enrichr library MGI Mammalian Phenotype 2017
Set type: genes associated with a phenotype

Genes (15):
- Stat6 (signal transducer and activator of transcription 6)
- Il10 (interleukin 10)
- Nup98 (nucleoporin 98)
- Ciita (class II transactivator)
- Rfx5 (regulatory factor X, 5 (influences HLA class II expression))
- Rag1 (recombination activating 1)
- Tlr4 (toll-like receptor 4)
- Stat2 (signal transducer and activator of transcription 2)
- HLA-DQB1
- Tirap (toll-interleukin 1 receptor (TIR) domain-containing adaptor protein)
- Il2 (interleukin 2)
- Lyn (Lyn proto-oncogene, Src family tyrosine kinase)
- Cd74 (CD74 antigen (invariant polypeptide of major histocompatibility complex, class II antigen-associated))
- Marchf1 (membrane associated ring-CH-type finger 1)
- Prkdc (protein kinase, DNA activated, catalytic polypeptide)
